Ubp3-Bre5 deubiquitination complex
Aspergillus nidulans FGSC A4, Gene Ontology annotations

A protein complex that cleaves ubiquitin from specific substrates. In the budding yeast Saccharomyces cerevisiae, this complex consists of Ubp3p and Bre5p.

Identifier: GO:1990861
Synonyms: Ubp3-Bre5 ubiquitin protease complex
Parent terms: is a peptidase complex
Aspect: cellular component
Evidence codes: IBA biological aspect of ancestor

Genes annotated directly (1):
- ANIA_08268 (NTF2 and RRM domain protein): part of, IBA
